Set: oxidoreductase activity, acting on the aldehyde or oxo group of donors, nad or nadp as acceptor
Species: Homo sapiens
Database: Harmonizome dataset GO Molecular Function Annotations
Description: Catalysis of an oxidation-reduction (redox) reaction in which an aldehyde or ketone (oxo) group acts as a hydrogen or electron donor and reduces NAD or NADP. (Gene Ontology, GO_0016620)
Link: http://amigo.geneontology.org/amigo/term/GO:0016620
Set type: molecular function
Association: gene-molecular function associations from curated gene annotations
Measurement: association by literature curation

Genes (29):
ALDH1A3, ALDH6A1, FAR2, ALDH3B1, AKR1C4, ALDH2, ALDH3A1, ALDH4A1, AKR1C3, ALDH8A1, ADH5, ALDH5A1, ALDH1L2, ALDH1B1, ALDH9A1, AKR1B10, ALDH1A1, GAPDH, OGDH, ALDH3A2, ALDH1A2, ALDH16A1, ALDH7A1, ALDH1L1, ALDH3B2,
GAPDHS, ADH4, FAR1, ALDH18A1
